slow muscle myoblast
Danio rerio, FishEnrichr library Phenotype GeneRIF

Set type: genes linked to the term through PubMed papers that mention both

Genes (16):
- 192346
- akap12b (A-kinase anchoring protein 12b)
- alcama (activated leukocyte cell adhesion molecule a)
- alcamb (activated leukocyte cell adhesion molecule b)
- fgf8a (fibroblast growth factor 8a)
- gja2 (gap junction protein, alpha 2)
- jam2a (junctional adhesion molecule 2a)
- jam3b (junctional adhesion molecule 3b)
- lbx2 (ladybird homeobox 2)
- nfixa (nuclear factor I/Xa)
- nr5a2 (nuclear receptor subfamily 5, group A, member 2)
- pax7a (paired box 7a)
- pax7b (paired box 7b)
- prdm1a (PR domain containing 1a, with ZNF domain)
- scube3 (signal peptide, CUB domain, EGF-like 3)
- sox6 (SRY-box transcription factor 6)
